Disease: Neuromuscular Manifestations
Species: Homo sapiens
Database: Comparative Toxicogenomics Database
Identifier: MESH:D020879

Therapeutic target genes (2):
- ANGPT1 (angiopoietin 1): PMID 30476904
- LAMC1 (laminin subunit gamma 1): PMID 30476904

Marker or mechanism genes (3):
- SNAP25 (synaptosome associated protein 25): PMID 17023870
- TPI1 (triosephosphate isomerase 1): PMID 2876430, 8503454
- SKN-1: PMID 23555279
